Organism: Homo sapiens
Source: Harmonizome dataset Pathway Commons Protein-Protein Interactions
Set type: interacting protein
Association: protein-protein associations from low-throughput or high-throughput protein-protein interaction data
Measurement: association by data aggregation

Genes (1619):
AAK1, AARS1, ABCD3, ABCE1, ABCF1, ABCF3, ABT1, ACACA, ACAT1, ACIN1, ACLY, ACO2, ACOT8, ACOT9, ACOX1, ACP1, ACSL5, ACSM3, ACTA1, ACTB, ACTC1, ACTG1, ACTL6A, ACTN4, ACTR1A,
ACTR1B, ACTR2, ACTR3, ADAMTSL4, ADD3, ADNP, AFDN, AFG2A, AFG2B, AFG3L2, AGBL1, AGO2, AGO3, AGRN, AHCY, AHNAK, AIFM1, AIMP1, AIMP2, AK2, AKAP1, AKAP8, AKAP9, AKR7A2, ALB,
ALDH18A1, ALDH3A2, ALDH8A1, ALDOA, ALMS1, ALYREF, ANAPC1, ANAPC2, ANKHD1, ANKRD17, ANKZF1, ANLN, ANP32A, ANP32B, ANXA1, ANXA2, ANXA7, AP1B1, AP1G2, AP2A1, AP2B1, AP2M1, AP2S1, AP3B1, APBB1IP,
APEX1, API5, APOB, APOE, APRT, AQR, ARAP1, ARCN1, ARF4, ARF5, ARFGEF2, ARG1, ARHGEF1, ARHGEF12, ARHGEF2, ARID1A, ARL2, ARPC3, ARRB1, ARRB2, ASAH1, ASCC2, ASCC3, ASF1A, ASF1B,
ASPH, ATAD3A, ATAD3B, ATIC, ATM, ATP2A2, ATP5F1A, ATP5F1B, ATP5F1C, ATP5F1D, ATP5ME, ATP5PB, ATP5PD, ATP5PO, ATR, ATRX, ATXN2L, AUH, AURKA, AURKB, AZI2, BABAM1, BAZ1A, BCAP31, BCAS2,
BCL7C, BCLAF1, BEND3, BICD2, BLM, BLVRB, BMP2K, BOLA2, BRD8, BRIX1, BTAF1, BUB1, BUB1B, BUB3, BUD23, BUD31, BYSL, BZW1, BZW2, C19orf53, C1QBP, CACYBP, CAD, CALCOCO2, CALML5,
CALR, CAMK1D, CAMK2D, CAMK2G, CAMKK2, CAND1, CAPG, CAPN1, CAPNS1, CAPRIN1, CAPZA1, CAPZB, CARM1, CAT, CAVIN1, CAVIN3, CBL, CBX3, CCAR1, CCDC124, CCDC86, CCDC88C, CCNB1, CCNT1, CCT2,
CCT3, CCT4, CCT5, CCT6A, CCT7, CCT8, CD2AP, CD81, CDC16, CDC23, CDC27, CDC42, CDC5L, CDC73, CDK1, CDK12, CDK2, CDK2AP1, CDK3, CDK9, CDKN2AIP, CELF1, CELF2, CFAP410, CFL1,
CHCHD1, CHCHD3, CHD1L, CHD3, CHD4, CHD7, CHD8, CHEK1, CHERP, CHLSN, CHMP2A, CHMP4B, CHTF18, CIRBP, CKAP4, CKAP5, CLIC1, CLNS1A, CLP1, CLPB, CLTA, CLTC, CNBP, CNOT1, CNP,
COASY, COL17A1, COL8A1, COLGALT1, COPA, COPB1, COPB2, COPE, COPG1, COPG2, COPS3, COPS5, COPS6, COQ8A, CORO1C, COX6C, CPNE3, CPSF1, CPSF2, CPSF3, CPSF4, CPSF6, CPSF7, CPT1A, CRKL,
CRYBG1, CSDE1, CSE1L, CSK, CSNK1A1, CSNK2A1, CSNK2B, CSTF1, CSTF2, CSTF3, CTNNA1, CTNND1, CTSB, CTSD, CTSH, CTTN, CUL1, CWF19L1, CYCS, CYFIP1, CYFIP2, DAP3, DARS1, DARS2, DAZAP1,
DBN1, DBR1, DBT, DCD, DCTN1, DCTN2, DDB1, DDOST, DDR1, DDRGK1, DDX1, DDX17, DDX18, DDX19A, DDX19B, DDX20, DDX21, DDX23, DDX27, DDX39A, DDX39B, DDX3X, DDX3Y, DDX41, DDX42,
DDX46, DDX47, DDX5, DDX50, DDX54, DDX55, DDX56, DDX6, DECR1, DEPDC7, DHRS2, DHX15, DHX16, DHX30, DHX36, DHX38, DHX8, DHX9, DIAPH1, DIAPH3, DIDO1, DIS3, DKC1, DLAT, DLST,
DMAP1, DNAH1, DNAJA1, DNAJC10, DNAJC13, DNAJC7, DNAJC9, DNM1L, DNM2, DNMT1, DOCK1, DOCK2, DOHH, DOK1, DPF2, DPM3, DPY30, DRG1, DSC1, DSG1, DSP, DST, DUS3L, DYNC1H1, DYNC1I2,
DYNC1LI1, DYNC1LI2, DYNLL1, EBNA1BP2, ECPAS, EDC4, EEA1, EEF1A1, EEF1B2, EEF1D, EEF1E1, EEF1G, EEF2, EEFSEC, EFTUD2, EGFR, EHD1, EHD4, EHHADH, EIF1B, EIF2S1, EIF2S2, EIF2S3, EIF3A, EIF3B,
EIF3C, EIF3D, EIF3E, EIF3F, EIF3G, EIF3H, EIF3I, EIF3J, EIF3K, EIF3M, EIF4A1, EIF4A2, EIF4A3, EIF4B, EIF4E, EIF4G1, EIF4G2, EIF4G3, EIF4H, EIF5B, ELAVL1, EMD, EMG1, EML3, EML4,
ENAH, ENO1, EPB41, EPB41L1, EPN1, EPPK1, EPRS1, EPS15, EPS15L1, EPS8L2, ERH, ERLIN1, ESD, ESF1, ESYT1, ETF1, ETV6, EWSR1, EXOC1, EXOC2, EXOC3, EXOC4, EXOC5, EXOC7, EXOSC10,
EXOSC4, EXOSC5, EXOSC6, EZR, FAM120A, FANCI, FAR1, FARP1, FARSA, FARSB, FASN, FASTKD2, FBL, FBXO22, FECH, FEN1, FER, FERMT1, FERMT3, FGFBP1, FHOD1, FIP1L1, FKBP4, FLAD1, FLCN,
FLG2, FLII, FLNA, FLNB, FLNC, FLOT1, FMR1, FN1, FNIP1, FOXC1, FSCN1, FUBP1, FUBP3, FUS, FXR1, FYTTD1, G3BP1, G3BP2, GAK, GALK1, GANAB, GAPDH, GART, GATAD2A, GATAD2B,
GCN1, GEMIN4, GEMIN5, GH1, GLRX3, GMPS, GNA14, GNAI3, GNB1L, GNL3, GOLGA1, GOLGA2, GOLGA7, GOLGB1, GP1BB, GPKOW, GPRC5A, GRB2, GRB7, GRWD1, GSDME, GSK3A, GSK3B, GSN, GSPT1,
GSTK1, GSTP1, GTF2B, GTF2E1, GTF2I, GTF3C1, GTF3C2, GTF3C3, GTF3C4, GTPBP1, GTPBP10, GTPBP4, GUF1, GULP1, GVINP1, GYS1, H1-1, H1-10, H1-2, H1-3, H1-4, H1-5, H2AC19, H2AX, H2BC13,
H2BC3, H3-3A, H3-4, H4C6, HACD3, HADHA, HADHB, HARS1, HARS2, HBA2, HBE1, HBG1, HBG2, HBS1L, HBZ, HDAC1, HDAC2, HDAC5, HDAC6, HDLBP, HEATR1, HEBP1, HECTD1, HELLS, HERC2,
HEXIM1, HEXIM2, HIP1, HIP1R, HIRA, HK1, HK2, HKDC1, HLA-C, HLTF, HMGA1, HMGB1, HMGB2, HMGB3, HNF4A, HNRNPA0, HNRNPA1, HNRNPA2B1, HNRNPA3, HNRNPAB, HNRNPC, HNRNPD, HNRNPDL, HNRNPF, HNRNPH1,
HNRNPH3, HNRNPK, HNRNPL, HNRNPLL, HNRNPM, HNRNPR, HNRNPU, HNRNPUL1, HNRNPUL2, HP1BP3, HPSE, HRNR, HS2ST1, HSD17B10, HSD17B4, HSDL2, HSP90AA1, HSP90AB1, HSP90B1, HSPA12A, HSPA1B, HSPA4, HSPA5, HSPA8, HSPA9,
HSPB1, HSPD1, HSPE1, HSPH1, HTATSF1, IARS1, ICAM1, IDH3A, IDS, IFI16, IFT122, IGF2BP1, IGF2BP2, IGF2BP3, IGF2R, IGHA1, IGHG1, IGKC, IGSF8, IK, IKBKE, ILF2, ILF3, ILK, IMMT,
IMP3, IMPDH2, INPPL1, INTS1, INTS12, INTS13, INTS3, IPO5, IPO7, IPO8, IPO9, IQGAP1, IQGAP3, IST1, ITGA4, ITGA5, ITGB4, ITSN2, JUP, KARS1, KCMF1, KCNAB1, KCNAB2, KCTD12, KDM1A,
KHDRBS1, KHSRP, KIDINS220, KIF11, KIF21A, KIF27, KIF2A, KIF2C, KIF4A, KIFBP, KIFC1, KLB, KMT2D, KPNA1, KPNA2, KPNB1, KRT1, KRT10, KRT13, KRT14, KRT15, KRT16, KRT17, KRT18, KRT19,
KRT2, KRT4, KRT5, KRT6A, KRT6B, KRT7, KRT73, KRT77, KRT78, KRT8, KRT80, KRT9, KTI12, KTN1, LAD1, LAMB2, LARP1, LARP1B, LARP4, LARP4B, LARS1, LAS1L, LBR, LDHA, LDHAL6A,
LDHB, LDLRAP1, LGALS1, LGALS3BP, LIG3, LIMA1, LIMD1, LIMS1, LIN7C, LMNA, LMNB1, LONP1, LRPPRC, LRRC40, LRRC47, LRRC59, LRRK2, LRWD1, LSG1, LSM1, LSM12, LSM14A, LSM2, LSM3, LSM6,
LSM7, LUC7L, LUC7L2, LUC7L3, LYPLA1, LYPLA2, LYZ, MACF1, MACROD1, MACROH2A1, MAD1L1, MAGED2, MAP1B, MAP1S, MAP2K2, MAP2K3, MAP2K7, MAP3K11, MAP4, MAP4K4, MAPK1, MAPK14, MAPK8, MAPRE1, MARCKS,
MARK1, MARK2, MARK3, MARK4, MARS1, MATR3, MBD3, MBNL1, MCL1, MCM2, MCM3, MCM4, MCM5, MCM6, MCM7, MDN1, ME2, MED1, MED4, MELK, MEMO1, MET, METTL1, METTL13, MGME1,
MICU1, MIF, MLEC, MLH1, MLKL, MMS19, MOGS, MORF4L1, MORF4L2, MOV10, MPG, MPHOSPH10, MPO, MRE11, MRM1, MRPL11, MRPL12, MRPL19, MRPL40, MRPL43, MRPL48, MRPL9, MRPS11, MRPS12, MRPS14,
MRPS16, MRPS18B, MRPS18C, MRPS2, MRPS23, MRPS27, MRPS28, MRPS31, MRPS34, MRPS35, MRPS7, MRPS9, MRTO4, MSH2, MSH5, MSH6, MTA2, MTDH, MTFMT, MTHFD1, MTHFD1L, MTHFD2, MTREX, MVP, MYBBP1A,
MYH9, MYL1, MYL6, MYO15B, MYO18A, MYO1B, MYO1C, MYO1D, NAA15, NAA38, NACA, NACC1, NAP1L1, NAPA, NARS1, NARS2, NAT1, NAT10, NBN, NCAPD2, NCAPD3, NCAPG, NCAPH, NCLN, NCOR1,
NCOR2, NDC80, NDUFA2, NDUFB4, NDUFS1, NDUFS3, NELFA, NELFB, NELFCD, NELFE, NFAT5, NFIC, NFU1, NIBAN2, NIP7, NIPBL, NME1, NME2, NMT1, NOA1, NOB1, NOC3L, NOC4L, NOLC1, NOMO2,
NONO, NOP14, NOP16, NOP2, NOP53, NOP56, NOP9, NPM1, NQO1, NQO2, NR2C2, NR2F2, NR2F6, NRF1, NSF, NSRP1, NSUN2, NSUN5, NTPCR, NUAK1, NUCLEOLIN, NUDC, NUDT16, NUDT21, NUF2,
NUFIP2, NUMA1, NUP107, NUP133, NUP153, NUP155, NUP160, NUP188, NUP210, NUP214, NUP37, NUP93, NUSAP1, NXF1, OLA1, ORC2, ORC3, OSBPL3, OSBPL6, OTUD4, OXSR1, P4HB, PABPC1, PABPC4, PABPN1,
PAFAH1B3, PAICS, PAK1, PAK4, PARP1, PARP4, PARVA, PARVB, PAXIP1, PBRM1, PBXIP1, PCBP1, PCBP2, PCF11, PCM1, PCMT1, PCNA, PDCD10, PDCD6, PDCD6IP, PDHA1, PDHB, PDIA4, PDIA6, PDLIM7,
PDPK1, PECR, PEG10, PEG3, PELO, PELP1, PES1, PFDN2, PFKL, PFKM, PFKP, PFN1, PGAM5, PGD, PGM3, PHB1, PHB2, PHF3, PHF5A, PHGDH, PI4KA, PICALM, PIGK, PIK3R2, PIK3R4,
PIM1, PIN1, PIP4K2A, PKM, PKN1, PKN2, PKP3, PLEC, PLK1, PLOD1, PLOD3, PLRG1, PMVK, PNN, PNO1, PNP, PNPLA6, POGZ, POLD1, POLD2, POLD3, POLDIP3, POLE, POLE3, POLE4,
POLR1A, POLR1B, POLR1C, POLR1G, POLR2A, POLR2B, POLR2C, POLR2D, POLR2E, POLR2H, POLR2I, POLR3A, POLR3C, POLR3D, POLRMT, POP1, POP4, POP5, PPA1, PPIA, PPID, PPIG, PPIH, PPIL1, PPIL4,
PPL, PPP1CA, PPP1CB, PPP1CC, PPP1R10, PPP2CB, PPP2R1A, PPP2R1B, PPT1, PRDX1, PRDX2, PRDX6, PRKAA1, PRKAA2, PRKAB1, PRKAB2, PRKACA, PRKAG1, PRKAG2, PRKCA, PRKCD, PRKCI, PRKCSH, PRKDC, PRMT1,
PRMT5, PRP4K, PRPF19, PRPF3, PRPF31, PRPF4, PRPF40A, PRPF6, PRPF8, PRRC2A, PRRC2B, PRRC2C, PSIP1, PSMA1, PSMA2, PSMA4, PSMA6, PSMA7, PSMB1, PSMB2, PSMB4, PSMC1, PSMC2, PSMC3, PSMC4,
PSMC5, PSMC6, PSMD1, PSMD11, PSMD12, PSMD13, PSMD2, PSMD3, PSMD4, PSMD5, PSMD6, PSMD9, PSME3, PSPC1, PTBP1, PTBP3, PTCD3, PTGES3, PTGS2, PTK2B, PTPN11, PTPN23, PTRH2, PUF60, PUM1,
PUM2, PURA, PUS1, PUS7, PUS7L, PWP1, PYCR1, PYCR3, PYGB, QARS, QKI, QPCTL, RAB10, RAB35, RAC1, RAC2, RACGAP1, RACK1, RAD18, RAD21, RAD50, RAE1, RALY, RAMAC, RAN,
RANBP1, RANBP2, RANGAP1, RAP1B, RAP2B, RARS1, RARS2, RASAL3, RAVER1, RBBP4, RBBP5, RBBP7, RBM10, RBM12, RBM14, RBM15, RBM17, RBM19, RBM22, RBM26, RBM27, RBM3, RBM39, RBM4, RBM42,
RBM45, RBMX, RCC1, RCC2, RCN1, RCOR1, RECQL, RFC1, RFC2, RFC3, RFC4, RFC5, RGS2, RIF1, RING1, RIOK1, RIOK2, RNF2, RNMT, RO60, ROCK2, RPA1, RPL10, RPL10A, RPL11,
RPL12, RPL13, RPL13A, RPL14, RPL15, RPL17, RPL18, RPL18A, RPL19, RPL21, RPL22, RPL23, RPL23A, RPL24, RPL26, RPL26L1, RPL27, RPL27A, RPL3, RPL30, RPL31, RPL32, RPL35, RPL35A, RPL36,
RPL36A, RPL37, RPL37A, RPL38, RPL4, RPL5, RPL6, RPL7, RPL7A, RPL8, RPLP0, RPLP1, RPLP2, RPN1, RPN2, RPP30, RPP38, RPS10, RPS11, RPS12, RPS13, RPS14, RPS15, RPS15A, RPS16,
RPS17, RPS18, RPS19, RPS2, RPS20, RPS21, RPS23, RPS24, RPS25, RPS26, RPS27, RPS28, RPS29, RPS3, RPS3A, RPS4X, RPS4Y1, RPS5, RPS6, RPS6KA1, RPS6KA3, RPS6KA4, RPS6KA6, RPS6KB2, RPS7,
RPS8, RPS9, RPSA, RRBP1, RRM2, RRN3, RRP12, RRS1, RSL1D1, RTCA, RTCB, RTRAF, RUVBL1, RUVBL2, RXRB, S100A10, S100A7, S100A8, S100A9, SACK1H, SAFB2, SAMHD1, SAR1B, SARS1, SART1,
SART3, SCAF11, SCAF4, SCAP, SCRIB, SCYL2, SDCBP, SDHA, SDHB, SEC23B, SEC24C, SEC31A, SEC31B, SEH1L, SENP3, SEPTIN2, SEPTIN7, SEPTIN9, SERBP1, SERPINB12, SETX, SF1, SF3A1, SF3A2, SF3A3,
SF3B1, SF3B2, SF3B3, SF3B4, SF3B5, SFPQ, SFXN1, SGPL1, SHMT2, SHOC2, SHROOM3, SIK2, SIK3, SIRT7, SLC1A3, SLC25A1, SLC25A11, SLC25A22, SLC25A3, SLC25A4, SLC25A5, SLC25A6, SLC2A1, SLC3A2, SLFN5,
SLIRP, SLTM, SMAD2, SMAP1, SMARCA2, SMARCA4, SMARCA5, SMARCAD1, SMARCB1, SMARCC1, SMARCC2, SMARCD1, SMARCE1, SMC1A, SMC2, SMC3, SMC4, SMCHD1, SMG6, SMN2, SMU1, SMURF2, SND1, SNRNP200, SNRNP40,
SNRNP70, SNRPA, SNRPA1, SNRPB2, SNRPC, SNRPD1, SNRPD2, SNRPD3, SNRPE, SNRPF, SNU13, SNUPN, SNW1, SNX3, SOX15, SPATS2L, SPIN1, SPR, SPTAN1, SPTBN1, SPTLC1, SQSTM1, SREK1, SRI, SRM,
SRP14, SRP19, SRP54, SRP68, SRP72, SRP9, SRPK1, SRPRA, SRPRB, SRRM1, SRRM2, SRRT, SRSF1, SRSF11, SRSF2, SRSF3, SRSF4, SRSF5, SRSF6, SRSF7, SRSF9, SSB, SSBP1, SSR4, SSRP1,
STAG1, STAT5B, STAU1, STIP1, STK10, STK3, STK33, STK38, STK4, STMN1, STOM, STON2, STRAP, SUB1, SUCLA2, SUGT1, SUN2, SUPT4H1, SUPT5H, SUPV3L1, SURF4, SYK, SYMPK, SYNCRIP, SYNE1,
TAB1, TADA2A, TAF12, TAF15, TAF9, TAGLN2, TANK, TAOK1, TARDBP, TARS1, TARS2, TBC1D15, TBK1, TBKBP1, TBL1XR1, TCERG1, TCP1, TDRD5, TECR, TFAM, TFB2M, TFG, TFPI, TGM3, THBS1,
THOC1, THOC2, THRAP3, THUMPD1, TIA1, TIAL1, TJP1, TJP2, TLN1, TMBIM4, TMED10, TMED2, TMED9, TMEM109, TMEM214, TMPO, TNIK, TNK1, TNK2, TNPO1, TNRC6B, TOE1, TOMM34, TOP1, TOP2A,
TOR1AIP1, TOX4, TP53, TP53BP1, TPR, TRAP1, TRIM21, TRIM25, TRIM28, TRIM29, TRIP12, TRIP13, TRMT112, TRMT2A, TRMT6, TRMT61A, TRPS1, TRUB1, TSG101, TSLIG3A, TSLIG3B, TSN, TSR1, TTC9C, TTK,
TTLL12, TTN, TUBA1A, TUBA1B, TUBA1C, TUBA3E, TUBA4A, TUBB, TUBB1, TUBB2A, TUBB3, TUBB4A, TUBB4B, TUBB6, TUBG1, TUBGCP2, TUBGCP3, TUFM, TWF1, TXN, TYMS, TYSND1, U2AF1, U2AF2, U2SURP,
UBA5, UBA52, UBAP2L, UBC, UBE2M, UBE2N, UBE2NL, UBE2Q1, UBE3C, UBL4A, UBL5, UBR4, UCHL5, UCK2, UFL1, UHRF1, ULK3, UNC45A, UPF1, UPF2, USP10, USP39, USP48, USP7, UTP14A,
UTP18, UTP3, UTRN, VAMP8, VAPA, VARS1, VARS2, VASP, VBP1, VCAM1, VCL, VCP, VDAC1, VDAC2, VIM, VPS26A, VPS33B, VPS35, VPS4A, VRK1, VTA1, WAPL, WASF1, WASF2, WDR18,
WDR33, WDR36, WDR5, WDR6, WDR77, WIZ, XAB2, XPO1, XPO5, XPO6, XRCC1, XRCC5, XRCC6, XRN2, YARS1, YARS2, YBEY, YBX1, YBX3, YES1, YME1L1, YTHDC2, YTHDF2, YTHDF3, YWHAB,
YWHAE, YWHAG, YWHAQ, YWHAZ, YY1, ZC3H11A, ZC3H15, ZC3H4, ZC3HAV1, ZCCHC3, ZCCHC8, ZFP91, ZFR, ZNF326, ZNF638, ZNF787, ZNRD2, ZRANB2, ZYX

Gene set: EIF3L
eukaryotic translation initiation factor 3, subunit L.  (NCBI Entrez Gene Database, 51386)
Link: http://www.ncbi.nlm.nih.gov/gene/51386
